# GSI-136

Organism: Homo sapiens
Source: DGIdb

Targets (7):
- GLUL (glutamate-ammonia ligase): TTD
- APH1B (aph-1B gamma-secretase subunit): TdgClinicalTrial
- APH1A (aph-1A gamma-secretase subunit): TdgClinicalTrial
- PSEN1 (presenilin 1): TdgClinicalTrial
- PSENEN (presenilin enhancer, gamma-secretase subunit): TdgClinicalTrial
- PSEN2 (presenilin 2): TdgClinicalTrial
- NCSTN (nicastrin): TdgClinicalTrial
